Transcription factor: OTX2 (orthodenticle homeobox 2)
Species: Homo sapiens
Database: ChEA3 tissue library, endocrine glands
Content: genes co-expressed with the factor in samples of this tissue

Co-expressed genes (300):
TRIM60P13, KRT18P46, CTD-2132H18.5, RP1-321E8.5, RP11-726G23.12, SEPTIN10P1, NUCKS1P1, STRA8, OR2R1P, RP11-292B8.2, CCL3L1, SLC25A14P1, TLK2P1, KRT16P3, KRT18P25, ZSCAN5B, AC005255.5, TPTE2P3, KRT18P16, ST13P2, AK4P6, TEX14, APOOP5, KRT18P65, GCKR,
ATF4P3, KRT18P38, RBM46, MEIOB, KRT18P55, RP11-50D9.1, ZNF723, WHR1B, THAP8, FABP5P11, RP11-123C21.2, AC092718.1, EZHIP, CCL3, CCDC121, FRG1GP, ACY3, RPL21P119, THAP11, MXRA5Y, ST13P18, CYCSP45, HMGB1P21, CLPS, RP11-458F8.3,
SPINK2, MTND5P13, IRX5, ZSCAN4, ZC2HC1B, RP11-67P15.1, RP11-1396O13.2, KLF17, ATP6V0A4, OSBPL5, RP11-346D6.4, RPL21P10, XAGE5, PSMC1P11, SPANXN1, RPL17P44, CEP63, AC138645.2, BIK, CTNNA2, GAPDHP32, CLEC14A, PAGR1, RPL31P61, MANEAL,
NUDT18, RP11-188I24.1, SMARCAL1, PSMA8, CDHR2, LARS2, ZNF735, AC073900.4, UTF1, ENO1P1, REC8, NECAB1, SEC11B, CLDN18, FAM193A, AC016712.2, ABHD10, MAGEH1, LGALS14, KLHL32, ANP32BP1, KHDC3L, SIM2, DAZL, CTH,
TAF12, RGR, PKD2L2, AC006116.27, S100PBP, SLC18B1, TCEAL5, NDE1P2, NOP16, SPATA3, UPF3B, NDST4, GRIN3B, BLOC1S1, VN1R1, RPL7AP64, EXOC1, ADGRD2, SPDL1, MUC21, MTND4P6, DENND10P1, ANKRD18CP, RP11-543P15.1, WASH7P,
RPL34P1, RP11-365F18.3, CEP19, GRIP1, SNAP91, ZMYND10, SHLD2P3, SLC19A4P, DNAH12, OR6K1P, EHMT2, FCRL1, GPAT2, NFATC2IP, COX7A2L, GRB14, ERVFRD-1, SHLD2P1, RPS24P8, DNAJB5P1, YPEL1, CARD10, NKAIN3, DAW1, RP11-77H9.1,
GPR21, C19orf38, FAM120C, FOXF1, RP11-350G24.2, ZNF439, CPEB3, PLEKHD1, MARCHF8, RP1-273G13.1, RP3-403A15.1, CNTN5, IL1RAPL1, RP11-312J18.5, RNF168, UTP14A, RPL12P13, RNF113B, USP49, CCL3L3, OR13I1P, FDX1P1, TMEM17, ITPRIPL1, CTD-2651B20.5,
H2BC1, FFAR1, KCND1, RP5-1056L3.3, B3GAT2, RP11-254G11.1, FUT6, OOEP, TEX11, AC007325.1, ZBED3, RP11-566K19.12, CDX1, DDO, RHEBL1, PLEKHA8P1, PRSS36, TUBB8, CEP164, AL365202.1, MTND4P13, CACFD1, PDCD4, PLEKHS1, ANKRD30BP2,
SF3A1, IGSF5, MYO3B, AC091493.1, SLC7A3, DPPA3, DRC12, AC026271.5, RP11-617J18.1, ATP8B3, DDX43, BAG1, TEKT3, SEMA4F, CLVS1, ACADM, P2RX3, DDX60, NLRP14, ZP1, TRIM71, SLC25A33, SV2C, RP11-1016B18.1, SUFU,
SLC52A1, BTBD7P1, HDDC3, VSX2, RP11-151F5.2, HOXC6, RPL23AP15, PPARA, AC079834.1, LIN28A, ST8SIA1, RP11-9J18.1, STK33P1, SPATA1, HNF4A, CPM, PDLIM2, RP11-333E13.4, METTL15, SPATA4, ANKRD19P, TADA2A, SLC35B4, TBX21, TEX9,
USP9YP3, LMOD3, CIMIP2A, RP11-64B16.2, HMGB1P5, STMP1, TIPE3, RP11-44M6.3, ENAM, PCDHGB6, DEPDC4, MACC1, ADAM5, WHR1, TPH1, RPL13AP2, BUB3P1, STK31, AGPAT5, GSTA2, MAFF, CACNA1D, RASSF6, RFWD3, DYDC1,
RNF7, RAD9A, BUB1B, ART4, MRPS22, LENG9, FAM222B, USP8, HFM1, VRK3, ZNF587B, ZNG1E, DPEP1, FOXG1, GDPGP1, KCNH6, BTN2A3P, GTF2H3, CTD-2192J16.20, ESRRB, MORN3, HLA-DQB2, APOOL, SCYL3, GPR35
